# N-acetyltransferase activity

Organism: Candida albicans SC5314
Source: Gene Ontology annotations
Aspect: molecular function
Evidence codes: IBA biological aspect of ancestor; IEA electronic annotation; IMP mutant phenotype

Catalysis of the transfer of an acetyl group to a nitrogen atom on the acceptor molecule.

Genes annotated directly (2):
- CAALFM_CR04240CA (ribosome biosynthesis protein): enables, IEA
- NGS1 (Ngs1p): enables, IMP PMID:29485686

Genes annotated directly: enables, IBA (5):
CAALFM_C302850CA, CAALFM_C206040CA, ATF1, CAALFM_CR06310WA, HPA2

Further genes annotated to more specific terms (29):
CAALFM_CR10400WA, CAALFM_CR06770CA, NAT5, EAF7, HAT1, CAALFM_C401760WA, ARP4, RTT109, HAT2, SAS2, TRA1, CAALFM_C114500CA, ACT1, CAALFM_C407210WA, CAALFM_C201570WA, EAF6, SAS3, YAF9, GCN5, ECO1, NBN1, NAT4, VID21, EAF3, SWC4,
EPL1, GNA1, NAA20, ESA1

Identifier: GO:0008080
Parent terms: is a acetyltransferase activity
Child terms with annotated genes: aralkylamine N-acetyltransferase activity (2); glucosamine 6-phosphate N-acetyltransferase activity (1); protein N-acetyltransferase activity (26); azetidine-2-carboxylic acid acetyltransferase activity (1); tRNA cytidine N4-acetyltransferase activity (1); mRNA cytidine N-acetyltransferase activity (1); 18S rRNA cytidine N-acetyltransferase activity (1)
